Organism: Homo sapiens
Source: Enrichr library Jensen COMPARTMENTS
Set type: proteins located in a subcellular compartment
Resource: http://compartments.jensenlab.org/

Genes (16):
- FCHO1 (FCH and mu domain containing endocytic adaptor 1)
- HSP90B1 (heat shock protein 90 beta family member 1)
- HSPA5 (heat shock protein family A (Hsp70) member 5)
- VAMP2 (vesicle associated membrane protein 2)
- FOXL2 (forkhead box L2)
- RFX1 (regulatory factor X1)
- CHAT (choline O-acetyltransferase)
- WFS1 (wolframin ER transmembrane glycoprotein)
- NCOA4 (nuclear receptor coactivator 4)
- MID2 (midline 2)
- NSF (N-ethylmaleimide sensitive factor, vesicle fusing ATPase)
- PTPN22 (protein tyrosine phosphatase non-receptor type 22)
- TRIP10 (thyroid hormone receptor interactor 10)
- WAS (WASP actin nucleation promoting factor)
- ACHE (acetylcholinesterase (Yt blood group))
- SYP (synaptophysin)

Gene list: Syp1 complex
